Organism: Canis lupus familiaris
Source: Gene Ontology annotations
Aspect: biological process
Evidence codes: IEA electronic annotation

Genes annotated directly (1):
- OXTR (oxytocin receptor): involved in, IEA

GO term: fetal process involved in parturition
A reproductive process occurring in the fetus that results in birth.
Identifier: GO:0060138
Parent terms: is a multicellular organismal reproductive process; part of parturition; part of embryo development ending in birth or egg hatching
